Compound: CGP 12177
Species: Homo sapiens
Database: Probes & Drugs

Targets (4):
- ADRB1 (adrenoceptor beta 1): partial agonist, antagonist; biochemical pActivity 9.3; cellular pActivity 7.91
- ADRB2 (adrenoceptor beta 2): partial agonist, antagonist; biochemical pActivity 9.4; cellular pActivity 8.71
- ADRB3 (adrenoceptor beta 3): partial agonist; biochemical pActivity 7.0; cellular pActivity 5.7
- LMNA (lamin A/C): biochemical pActivity 4.45
